Organism: Homo sapiens
Source: miEAA, miRTarBase mature

microRNAs (27):
- hsa-miR-4271
- hsa-miR-4747-5p
- hsa-miR-7515
- hsa-miR-3116
- hsa-miR-6887-5p
- hsa-miR-95-3p
- hsa-miR-661
- hsa-miR-5001-3p
- hsa-miR-6836-3p
- hsa-miR-6780b-5p
- hsa-miR-3202
- hsa-miR-6781-3p
- hsa-miR-6849-5p
- hsa-miR-9500
- hsa-miR-5196-5p
- hsa-miR-3974
- hsa-miR-6795-5p
- hsa-miR-4725-3p
- hsa-miR-2110
- hsa-miR-625-5p
- hsa-miR-432-3p
- hsa-miR-3681-5p
- hsa-miR-2682-3p
- hsa-miR-493-3p
- hsa-miR-3152-5p
- hsa-miR-3179
- hsa-miR-3691-5p

microRNA set: NXPH3
